Organism: Schizosaccharomyces pombe
Source: PomBase single-locus phenotype annotations

Genes whose perturbation gives this phenotype (1):
- scd1 (RhoGEF Scd1): scd1delta (deletion, microscopy) PMID:25837586

Phenotype: increased rate of protein movement within plasma membrane at cell tip
A cellular process phenotype observed in the vegetative growth phase of the life cycle in which the movement of one or more proteins within the plasma membrane of the cell tip occurs more quickly than normal.
Identifier: FYPO:0005802
Synonyms: fast protein movement within plasma membrane at cell tip; increased rate of protein movement within plasma membrane at cell tip during vegetative growth
Parent terms: is a abnormal protein movement within plasma membrane during vegetative growth
